Organism: Mus musculus
Source: Gene Ontology annotations
Aspect: biological process
Evidence codes: IEA electronic annotation; ISO sequence orthology; ISS sequence or structural similarity

Genes annotated directly (3):
- Slc66a1 (solute carrier family 66 member 1): involved in, ISS; IEA; ISO
- Slc7a1 (solute carrier family 7 (cationic amino acid transporter, y+ system), member 1): involved in, IEA; ISO
- Slc7a3 (solute carrier family 7 (cationic amino acid transporter, y+ system), member 3): involved in, ISO

GO term: lysine transport
The directed movement of lysine, 2,6-diaminohexanoic acid, into, out of or within a cell, or between cells, by means of some agent such as a transporter or pore.
Identifier: GO:0015819
Parent terms: is a basic amino acid transport; is a L-lysine transport
